# decreased number of Crb2 foci during cellular response to ionizing radiation

Organism: Schizosaccharomyces pombe
Source: PomBase single-locus phenotype annotations

A cell phenotype observed in the vegetative growth phase of the life cycle in which the number of sites at which the protein Crb2 accumulates is lower than normal during a cellular response to ionizing radiation.

Genes whose perturbation gives this phenotype (2):
- crb2 (DNA repair protein): crb2-S548A (amino_acid_mutation, Not assayed or wild type, Epitope-tagged protein immunolocalization experiment data) PMID:20679485; crb2-K619M (amino_acid_mutation, Not assayed or wild type, Epitope-tagged protein immunolocalization experiment data) PMID:20679485; crb2-F400A (amino_acid_mutation, Not assayed or wild type, Epitope-tagged protein immunolocalization experiment data) PMID:20679485
- rad3 (ATR checkpoint kinase Rad3): rad3delta (deletion, microscopy) PMID:15226425

Identifier: FYPO:0004869
Synonyms: decreased number of Crb2 foci during cellular response to ionizing radiation during vegetative growth; decreased number of Crb2 foci during cellular response to IR; reduced number of Crb2 foci during cellular response to ionizing radiation
Parent terms: is a abnormal cellular physical quality phenotype during vegetative growth
